Organism: Homo sapiens
Source: Harmonizome dataset DisGeNET Gene-Disease Associations
Set type: disease
Association: gene-disease associations curated from genetic association studies
Measurement: genetic association by data aggregation from genome-wide association and other genetic association studies

Genes (1190):
ABCB1, ABCB4, ABCB5, ABCB6, ABCC1, ABCC3, ABCG2, ACACA, ACADL, ACHE, ACKR3, ACOT7, ACOX1, ACRBP, ACSL1, ACSM3, ACSS2, ACTB, ACTBL2, ACTG1, ACTG2, ACTR3, ACVRL1, ACYP2, ADAM10,
ADAM17, ADAR, ADIPOQ, ADORA2B, AFAP1L2, AFP, AGFG1, AHNAK, AHR, AHSA1, AIMP2, AKAP12, AKAP17A, AKR1B1, AKR1B10, AKR1C1, AKR1C2, AKR1C3, AKR1C4, AKR7A2, AKT1, AKT3, ALB, ALCAM, ALDH2,
ALDH7A1, ALPP, ALX4, ANAPC11, ANGPT2, ANGPTL4, ANO1, ANPEP, ANXA1, ANXA10, ANXA2, ANXA3, ANXA5, ANXA6, ANXA7, AP1M1, APC, APOBEC2, APOBEC3A, APOBEC3A_B, APOBEC3B, APOBEC3G, APOE, AQP5, AQP9,
AR, AREG, ARF6, ARHGAP1, ARHGAP9, ARID1A, ARID2, ARNT, ARR3, ARSF, ASL, ASPH, ASRGL1, ATAD2, ATF2, ATF3, ATF4, ATF6, ATF7, ATP7B, ATP8B1, ATRNL1, AURKA, AXIN2, B3GAT3,
B9D1, BAG1, BAX, BCAP31, BCAT1, BCHE, BCL2, BCL2A1, BECN1, BGLAP, BIN1, BIRC3, BIRC6, BMI1, BMP2, BMPR1A, BMPR2, BRAF, BRD4, BRI3BP, BSG, BTBD7, BTRC, CADM1, CALD1,
CALML3, CAMKK2, CAND1, CAPN6, CARM1, CASP3, CASP4, CASP8, CASP9, CASR, CAV1, CBLL2, CBX3, CBX5, CCK, CCL20, CCL27, CCL28, CCN2, CCN6, CCNA2, CCNB1, CCND1, CCNE1, CCNE2,
CCR2, CD14, CD151, CD160, CD19, CD24, CD274, CD34, CD44, CD5L, CD80, CD82, CD96, CDCA3, CDCA5, CDK2, CDKN1A, CDKN1B, CDKN2A, CDKN3, CEACAM1, CEACAM3, CEACAM5, CEACAM7, CEBPA,
CEBPB, CEBPD, CELF1, CENPM, CERS4, CFD, CFH, CFLAR, CHAF1A, CHAF1B, CHCHD2, CHD1L, CHD4, CHEK1, CHI3L1, CHPT1, CHUK, CIAPIN1, CIP2A, CIRBP, CISD2, CITED2, CKS1B, CLDN1, CLDN3,
CLDN7, CLEC7A, CLIC1, CLIC4, CLIP1, CLIP2, CLU, CMTM7, COL18A1, COMMD3-BMI1, COMT, CPA4, CPEB4, CPQ, CPS1, CPSF7, CPT1A, CREB1, CRK, CRMP1, CRYL1, CSE1L, CSMD1, CTAG1A, CTAG1B,
CTBS, CTCF, CTNNB1, CTNND1, CTSB, CTTN, CUL4A, CXADR, CXCL11, CXCL12, CXCL8, CXCL9, CXCR1, CXCR2, CXCR3, CXCR4, CXCR6, CYGB, CYP17A1, CYP19A1, CYP2C9, CYP2D6, CYP2E1, DACT2, DAPK1,
DAPK2, DCAF1, DCN, DCTN4, DCTN6, DDR1, DDX3X, DECR1, DEFB1, DENR, DEPDC1, DEPDC7, DERL2, DEUP1, DGKQ, DHDDS, DHX9, DIO3, DIRAS3, DIS3L2, DKK1, DKK2, DKK3, DKK4, DLC1,
DLD, DLEC1, DLK1, DNAJB1, DNLZ, DNM1L, DNMT1, DNMT3A, DPP4, DPYD, DPYS, DRAM1, DTL, DVL1, DYNLL1, DYRK2, E2F1, E2F2, E2F7, ECHS1, EDNRA, EDNRB, EGF, EGFR, EGR1,
EHMT2, EIF2B5, EIF2S1, EIF2S2, EIF2S3, EIF4E, ELANE, ELK1, ELK3, ELOVL6, ENG, ENO1, ENSA, EPAS1, EPCAM, EPHA3, EPHB2, EPHB6, EPS8, EPS8L3, ERBB2, ERCC2, ERG, ESR1, ESR2,
ESRRA, ESRRG, ETNPPL, EXO1, EZH2, FADD, FAH, FAS, FASN, FBP1, FBXL2, FER, FGA, FGF19, FGFR4, FGR, FHIT, FHL1, FHL2, FHL3, FHL5, FLT4, FN1, FNDC3B, FOLR1,
FOLR2, FOS, FOSB, FOXA1, FOXA2, FOXC1, FOXK1, FOXL2, FOXM1, FOXO1, FOXO3, FOXP3, FSCN1, FSD1, FSD1L, FSTL5, FUBP1, FUNDC1, FXYD5, FZD6, G6PD, GABPA, GADD45B, GADD45G, GALNT14,
GAPDH, GATA1, GATA3, GATA4, GATAD1, GCK, GDE1, GDF11, GDF15, GDF2, GEM, GEMIN4, GGPS1, GGT1, GGTLC3, GH1, GJA1, GJC1, GLI1, GLI3, GMPS, GNMT, GNPAT, GOLM1, GOLPH3,
GORASP1, GP1BA, GPC3, GPER1, GPR107, GPT, GRAP2, GRIP1, GRK2, GRM5, GRN, GSC, GSR, GSTA3, GSTK1, GSTM1, GSTP1, GSTT1, GTF2H1, GTSF1, H3C1, H3C10, H3C11, H3C12, H3C2,
H3C3, H3C4, H3C6, H3C7, H3C8, HACE1, HAVCR2, HCFC1, HDAC1, HDAC11, HDAC2, HDAC3, HDAC4, HDAC6, HDAC9, HFE, HGF, HGFAC, HGS, HHLA2, HIC1, HIF1A, HK1, HK2, HLA-A,
HLA-DRB1, HLA-DRB4, HLF, HMBOX1, HMBS, HMGA1, HMGA2, HMGB1, HMGB3, HMGCR, HMGCS2, HNF1A, HNF1B, HNF4A, HNRNPA1, HNRNPA2B1, HNRNPC, HNRNPDL, HNRNPU, HOXA10, HOXA13, HOXA7, HPD, HPGDS, HPR,
HPSE, HSD17B4, HSF1, HSP90B1, HSPA1B, HSPA4, HSPA5, HSPA9, HSPB1, HSPB2, HSPB3, HSPG2, ICAM1, ID1, IDH1, IDH2, IDUA, IER3, IER5, IFI27, IFNA1, IFNA13, IFNB1, IFNG, IFNL3,
IFT88, IGF1, IGF1R, IGF2, IGF2BP1, IGF2R, IGFBP1, IGFBP3, IKBKG, IL10, IL17A, IL2, IL22, IL24, IL2RA, IL6, IL6ST, ILF2, ILK, IQGAP1, IQGAP2, IRF2BP2, IRS1, IRS2, ISG15,
ITGA2, ITGA7, JAG1, JAK1, JAK2, JCAD, JUN, JUNB, JUND, KAT2B, KAT5, KCNH4, KCNH8, KCNK17, KDM1A, KDM4A, KDR, KHDRBS1, KIF18A, KIR3DL1, KISS1, KISS1R, KIT, KITLG, KL,
KLF11, KLF17, KLHDC2, KLRC1, KLRC4-KLRK1, KLRK1, KMO, KPNA2, KRAS, KRT10, KRT19, KRT23, KRT6A, LAMTOR5, LAPTM4B, LARP4B, LAT, LATS1, LATS2, LCN2, LDB2, LEF1, LEP, LEPR, LETMD1,
LGALS1, LGALS3BP, LGALS9, LGR5, LILRB2, LIN28A, LIN28B, LMNB1, LOC105371045, LOX, LOXL4, LRATD1, LRPPRC, LTO1, LYVE1, MAD1L1, MAFG, MAGEA1, MAGEC2, MAGED4, MAGED4B, MAK16, MAML1, MAN2A1, MANF,
MAP1LC3B, MAP1S, MAP2K1, MAP2K3, MAP2K7, MAP3K10, MAP3K2, MAP4K3, MAPK1, MAPK14, MAPK3, MAPK6, MAPK8, MAPKAPK2, MARCHF1, MARCKS, MARCKSL1, MARCO, MARVELD1, MASTL, MAT1A, MAT2A, MAT2B, MAVS, MBD2,
MBD3, MBL2, MCL1, MDM2, MED15, MEF2D, MEN1, MET, METTL13, METTL3, MFN2, MGMT, MICA, MIEF1, MKI67, MLH1, MLXIPL, MMEL1, MMP2, MMP9, MNT, MOB2, MORC2, MPEG1, MPL,
MPP1, MPST, MRC1, MRGPRF, MRPL38, MRPS5, MSH2, MSI1, MSI2, MSLN, MST1, MSTO1, MT-CO2, MT1H, MTDH, MTHFR, MTMR14, MTOR, MTR, MTRR, MUC1, MUC4, MUL1, MXD1, MYC,
MYCN, MYLK, NANOG, NASP, NAT10, NCK1, NCOA1, NCOA2, NCOA3, NCR1, NCR3LG1, NCS1, NDRG1, NDRG2, NDUFA13, NDUFS7, NECTIN2, NEDD4, NEDD9, NEK2, NF2, NFE2L2, NFKB1, NFKBIA, NHERF1,
NKD1, NLK, NLRP3, NME1, NOLC1, NONO, NOTCH1, NOTCH3, NOX4, NPC2, NPM1, NQO1, NR0B2, NR1H3, NR1H4, NR1I2, NR1I3, NR2E3, NR2F2, NR4A1, NRAS, NTN1, NUAK1, NUAK2, NUMB,
NUP155, NUP62, NUPR1, NUSAP1, OAT, ODC1, OGDHL, OGT, OIP5, OPRM1, ORM1, OSCP1, OSGIN1, OSM, OTUD1, P4HA2, P4HB, PADI2, PAEP, PARG, PARP1, PAX8, PBK, PBX3, PCK1,
PCK2, PCLAF, PCNA, PCSK7, PCYT1B, PDCD1, PDCD2, PDCD4, PDE6D, PDGFRA, PDGFRB, PDK1, PDLIM3, PDZD7, PEA15, PEBP1, PEMT, PES1, PFKM, PGK1, PGM5, PHB1, PHKB, PIK3CA, PIK3CB,
PIK3CD, PIK3CG, PIK3R3, PIM1, PIN1, PINK1, PINX1, PIWIL1, PKD2L1, PKM, PLAAT4, PLAC8, PLAU, PLEC, PLK1, PLK2, PLK4, PLXNA3, PLXNB1, PNO1, PNPLA3, POLDIP2, POLE, POLG2, POLR2E,
POMC, POSTN, POTEM, POU2F1, POU5F1, PPARA, PPARG, PPARGC1A, PPFIA1, PPIG, PPIL3, PPOX, PPP1R11, PPP2R3A, PRC1, PRDX1, PRDX2, PRDX3, PRDX5, PREX2, PRICKLE1, PRKAA1, PRKAA2, PRKAB1, PRKAR1A,
PRKCI, PRKN, PRL, PROM1, PRPF31, PRRX1, PSG2, PSMD10, PSMD12, PSMD14, PSMD4, PSMD9, PSMG2, PTBP1, PTEN, PTGER3, PTGS2, PTK2, PTK2B, PTMA, PTP4A3, PTPN11, PTPRO, PTTG1, RAB22A,
RABGEF1, RAC1, RAD54B, RAE1, RAF1, RALA, RAMP3, RAN, RAP1A, RARA, RARB, RASA1, RASA2, RASAL1, RASSF1, RBFOX2, RBM38, RBMS3, RBX1, RDX, RECQL, RECQL4, REG3A, RELA, RFC1,
RGN, RGS5, RHEB, RHO, RHOA, RIN2, RIOX2, RIPK1, RIT1, RNASE3, RNASE7, RNF17, RNF187, RNF19A, RNGTT, ROBO1, ROS1, RPA1, RPAIN, RPE, RPIA, RPRD1B, RPS27, RRBP1, RSPO2,
RTN3, RTN4R, RUNX3, RUVBL1, S100A6, S100B, SACK1H, SAFB, SALL4, SAMHD1, SARS1, SARS2, SASH1, SATB1, SAV1, SCAP, SCARA5, SCD, SCT, SCTR, SELENOP, SELP, SEPTIN2, SEPTIN6, SERPINA1,
SERPINA11, SERPINA3, SERPINB3, SERPINC1, SERPINF1, SESN2, SETD2, SETD3, SF3B4, SFMBT2, SFPQ, SH3BP4, SHARPIN, SHBG, SHH, SHMT2, SIRT1, SIRT4, SIRT5, SIRT6, SIRT7, SIVA1, SKP2, SLC10A1, SLC12A9,
SLC13A5, SLC16A3, SLC17A5, SLC19A1, SLC22A1, SLC25A11, SLC25A21, SLC2A1, SLC2A4, SLC3A2, SLC5A2, SLC5A5, SLC7A11, SLC7A5, SLCO1B1, SLCO2B1, SLCO6A1, SLPI, SMAD1, SMAD2, SMAD3, SMAD7, SMARCA1, SMARCA4, SMPD1,
SMUG1, SMURF1, SNAI1, SNCG, SND1, SNX10, SOAT1, SOCS2, SOCS3, SOCS5, SOD2, SORD, SOX10, SOX2, SOX4, SP1, SPAG9, SPC24, SPG7, SPHK1, SPHK2, SPIN1, SPINK1, SPOP, SPP1,
SPRTN, SPRY2, SPZ1, SQSTM1, SRA1, SRC, SRCIN1, SRD5A2, SRRM2, SRSF1, STARD13, STAT3, STAT5A, STAT5B, STK11, STMN1, STOML2, STS, SULF1, SULF2, SULT1A3, SUMO1, SUMO2, SUMO3, SUZ12,
SVEP1, SYNE1, SYT1, SYTL2, TAFAZZIN, TAGLN2, TARBP1, TBC1D9, TBL1X, TBPL1, TBX3, TCF7L1, TCF7L2, TCIM, TERF2, TERF2IP, TERT, TET1, TEX10, TFCP2, TFDP1, TGFA, TGFB1, TGFB2, TGFBR1,
THEM4, THY1, TIAM2, TICAM2, TIGAR, TIGD1, TIMP1, TIMP3, TIPRL, TJP1, TLN1, TLN2, TLR1, TLR4, TM4SF4, TM4SF5, TM6SF2, TMBIM6, TMED7, TMED7-TICAM2, TMEM176A, TMEM176B, TMEM74, TMEM82, TMEM9,
TMOD3, TMSB4X, TNF, TNFRSF10A, TNFRSF10B, TNFRSF11B, TNFRSF12A, TNFRSF1A, TNFRSF25, TNFRSF6B, TNFSF10, TNFSF13, TOP1, TOP1MT, TP53, TP53INP1, TPM3, TPO, TPT1, TPX2, TRADD, TRAF2, TRAF3, TRAP1, TREM1,
TRIB2, TRIM13, TRIM21, TRIM24, TRIM29, TRIM3, TRIP10, TRO, TROAP, TRPV2, TRRAP, TSG101, TSPY1, TSPY10, TSPY3, TTK, TTR, TWIST1, TXNDC5, TXNIP, TXNRD1, UBASH3B, UBE2C, UFC1, UGP2,
UGT1A1, UGT2B7, UNC119, UQCRB, USP22, USP28, USP30, UTRN, VASH2, VASN, VCAM1, VCAN, VDAC1, VDR, VEGFA, VPS33B, VPS51, VPS53, VRK1, VRK3, VSIR, WEE1, WLS, WNK1, WNT3A,
WT1, WTAP, WWOX, WWP2, WWTR1, XAF1, XCL1, XCR1, XIAP, XPO1, XPO4, XPO5, XPR1, XRCC1, XRCC3, XRCC4, XRCC5, YAP1, YOD1, YTHDF1, YTHDF2, YY1AP1, ZBTB16, ZBTB20, ZCCHC13,
ZEB1, ZEB2, ZFP36, ZFR, ZFX, ZHX2, ZIC2, ZMYM2, ZNF148, ZNF224, ZNF395, ZNF484, ZNF689, ZNRD2, ZWINT

Gene list: Adult Liver Carcinoma
Link: https://www.disgenet.org/browser/0/1/0/C0220630
